abnormal plasma membrane to vacuole transport
Schizosaccharomyces pombe, PomBase single-locus phenotype annotations

A cellular process phenotype in which the transport of a substance from the plasma membrane to the vacuole is abnormal. Transport normally occurs in two stages, plasma membrane to endosome followed by endosome to vacuole transport.

Identifier: FYPO:0005508
Parent terms: is a abnormal vacuolar transport during vegetative growth

Genes whose perturbation gives this phenotype (1):
- apl3 (AP-2 adaptor complex subunit Alp3): apl3delta (deletion, microscopy) PMID:26749213
